# tryptophan degradation to 2-amino-3-carboxymuconate semialdehyde

Organism: Homo sapiens
Source: HumanCyc, ConsensusPathDB

Genes (7):
- IDO1 (indoleamine 2,3-dioxygenase 1)
- AFMID (arylformamidase)
- KYNU (kynureninase)
- KMO (kynurenine 3-monooxygenase)
- TDO2 (tryptophan 2,3-dioxygenase)
- HAAO (3-hydroxyanthranilate 3,4-dioxygenase)
- IDO2 (indoleamine 2,3-dioxygenase 2)
